Gene set: Human rhinovirus A58 2C
Species: Homo sapiens
Database: Enrichr library Virus-Host PPI P-HIPSTer 2020
Set type: human proteins that interact, or are predicted to interact, with a virus or viral protein
Resource: http://phipster.org/

Genes (19):
- ATM (ATM serine/threonine kinase)
- BCS1L (BCS1 ubiquinol-cytochrome c reductase complex chaperone)
- BRCA1 (BRCA1 DNA repair associated)
- FN1 (fibronectin 1)
- GRB2 (growth factor receptor bound protein 2)
- MDN1 (midasin AAA ATPase 1)
- PSMC1 (proteasome 26S subunit, ATPase 1)
- PSMC4 (proteasome 26S subunit, ATPase 4)
- PSMC6 (proteasome 26S subunit, ATPase 6)
- RAD23B (RAD23 nucleotide excision repair protein B)
- SRC (SRC proto-oncogene, non-receptor tyrosine kinase)
- STAT1 (signal transducer and activator of transcription 1)
- STAT3 (signal transducer and activator of transcription 3)
- TAP2 (transporter 2, ATP binding cassette subfamily B member)
- TERF1 (telomeric repeat binding factor 1)
- TERF2 (telomeric repeat binding factor 2)
- TK1 (thymidine kinase 1)
- UBC (ubiquitin C)
- VCP (valosin containing protein)
